Organism: Homo sapiens
Source: DisGeNET, all sources
Class: Anatomical Abnormality

Score 0.1 to 0.3 (17):
- MNX1 (motor neuron and pancreas homeobox 1)
- IL10RB (interleukin 10 receptor subunit beta)
- JAK3 (Janus kinase 3)
- SALL1 (spalt like transcription factor 1)
- TCOF1 (treacle ribosome biogenesis factor 1)
- MKKS (MKKS centrosomal shuttling protein)
- LONP1 (lon peptidase 1, mitochondrial)
- RECQL4 (RecQ like helicase 4)
- POLR1C (RNA polymerase I and III subunit C)
- TCTN3 (tectonic family member 3)
- POLR1D (RNA polymerase I and III subunit D)
- DACT1 (dishevelled binding antagonist of beta catenin 1)
- SALL4 (spalt like transcription factor 4)
- CCNQ (cyclin Q)
- FREM1 (FRAS1 related extracellular matrix 1)
- UBR1 (ubiquitin protein ligase E3 component n-recognin 1)
- KIF7 (kinesin family member 7)

Disease: Rectovaginal Fistula
UMLS: C0034895
